Organism: Homo sapiens
Source: DisGeNET, curated associations
Class: Disease or Syndrome

Associated genes (6):
- LOXL1 (lysyl oxidase like 1): score 0.50; CTD; 2 papers
- CACNA1A (calcium voltage-gated channel subunit alpha1 A): score 0.43; CTD; 1 papers
- RBMS3 (RNA binding motif single stranded interacting protein 3): score 0.31; CTD; 1 papers
- POMP (proteasome maturation protein): score 0.31; CTD; 1 papers
- TLCD5 (TLC domain containing 5): score 0.31; CTD; 1 papers
- AGPAT1 (1-acylglycerol-3-phosphate O-acyltransferase 1): score 0.30; CTD; 1 papers

Disease: Exfoliation Syndrome
UMLS: C0206368
